Acinetobacter venetianus RAG-1 = CIP 110063: curated Gene Ontology annotations
Source: UniProt-GOA
Evidence codes: ISS sequence or structural similarity

cytoplasm (cellular component, GO:0005737)
- gyrB (DNA gyrase subunit B): located in, ISS
